Compound: PEO-IAA
Species: Homo sapiens
Database: Probes & Drugs

Targets (6):
- KMT2A (lysine methyltransferase 2A): biochemical pActivity 4.62
- MAPT (microtubule associated protein tau): biochemical pActivity 5.05
- MEN1 (menin 1): biochemical pActivity 4.62
- PKM (pyruvate kinase M1/2): biochemical pActivity 4.4
- PTPN11 (protein tyrosine phosphatase non-receptor type 11): biochemical pActivity 5.65
- TGR: biochemical pActivity 4.4
